Organism: Mus musculus
Source: miEAA, GO Annotations indirect mature

microRNAs (24):
- mmu-miR-1187
- mmu-miR-1198-5p
- mmu-miR-1264-5p
- mmu-miR-297a-5p
- mmu-miR-297b-3p
- mmu-miR-297b-5p
- mmu-miR-297c-5p
- mmu-miR-3076-3p
- mmu-miR-340-5p
- mmu-miR-342-3p
- mmu-miR-34b-5p
- mmu-miR-369-3p
- mmu-miR-374b-5p
- mmu-miR-466a-3p
- mmu-miR-466a-5p
- mmu-miR-466d-3p
- mmu-miR-466e-3p
- mmu-miR-466e-5p
- mmu-miR-466n-3p
- mmu-miR-466p-5p
- mmu-miR-467g
- mmu-miR-511-3p
- mmu-miR-669f-3p
- mmu-miR-669m-3p

microRNA set: ERBB2 signaling pathway (GO:0038128)
